GO term: negative regulation of macrophage colony-stimulating factor production
Species: Homo sapiens
Database: Gene Ontology annotations
Description: Any process that stops, prevents or reduces the frequency, rate or extent of macrophage colony-stimulating factor production.
Identifier: GO:1901257
Synonyms: down regulation of M-CSF production; down regulation of macrophage colony-stimulating factor production; down-regulation of M-CSF production; down-regulation of macrophage colony-stimulating factor production; downregulation of M-CSF production; downregulation of macrophage colony-stimulating factor production
Parent terms: is a negative regulation of cytokine production; is a regulation of macrophage colony-stimulating factor production
Regulates: negatively regulates macrophage colony-stimulating factor production
Child terms with annotated genes: negative regulation of granulocyte colony-stimulating factor production (1)
Aspect: biological process
Evidence codes: IMP mutant phenotype

Genes annotated directly (1):
- MIR128-1 (microRNA 128-1): involved in, IMP (has input CSF1; occurs in intestinal epithelial cell; part of cellular response to lipopolysaccharide; causally upstream of negative regulation of macrophage migration) PMID:24415783

Further genes annotated to more specific terms (1):
HAVCR2
